negative regulation of fibroblast proliferation (GO:0048147)
Homo sapiens, miEAA, GO Annotations mature

microRNAs (1):
- hsa-miR-494-3p
